Organism: Homo sapiens
Source: ChEA3 tissue library, fibroblast
Content: genes co-expressed with the factor in samples of this tissue

Co-expressed genes (300):
KRT18P4, FBP1, STPG3, FAR1P1, AC098824.6, KCNJ18, RP1-317E23.6, AL022578.1, PFN1P12, RP11-74E24.2, TRIM80P, PPIAP13, MOGAT2, OR7E26P, SEPHS1P4, CPZ, RASAL3, CD5, MYL6P3, CTD-2528L19.4, RPSAP3, RP11-630I5.1, GNMT, GDF9, NPM1P18,
PFN1P3, NHERF2, SYPL2, AC007562.1, SEMA3B, TMSB4XP1, YTHDF2P1, CTD-2192J16.24, PRR25, NXNL1, HOXA11, RPL8P2, CTC-471J1.10, PFN1P8, EIF5AP4, LEMD2, ARL14, CLDND2, RP11-307L3.2, SIM1, MAPK11, ENPP7P14, TIGIT, LY6E, AC002985.3,
AC092066.6, HDAC10, RP11-507E23.1, ANAPC2, MRGPRF, FBLN1, PPIAL4C, SLC6A9, TMSB4XP2, IGF2, SPATA20, CLTB, RP11-467L13.5, L1CAM, AC003006.7, THNSL2, EVA1B, RP11-556O9.3, FZD2, RP11-366M4.1, PAF1, MBLAC1, TRABD, FBXO2, TNS3,
DCAF13P3, C9orf153, KCNQ4, RASL11A, RASA4DP, TYK2, KLHL29, REPIN1, LIMS2, RP11-577H5.5, CLEC11A, ALAD, RP1-72A23.3, TRAPPC14, CARS1, HDAC1, AGAP3, RP11-507K12.1, SH3GLB2, MASP1, TEAD3, PODN, KRT38, RPL13, AC007229.3,
AC009133.22, FAUP1, ADAM33, RPS26P3, ALDH1A1, NUDT4B, NUDT4P2, AC002310.13, ALX4, OSR2, HOMER3, ST13P15, SNORC, RING1, MAP1LC3A, CCDC188, RP11-426L16.10, CTD-2200P10.1, CNTNAP1, MZT2B, IRAG1, RP4-775C13.1, RP11-793I11.1, TP53I11, TLE5,
RP11-329A14.1, RPL3, MAP2K2, ATXN7L2, TSHZ1, GPSM1, FOXF2, ARHGEF25, CD81, AC016712.2, SLC35F3, MAN2B1, ULK1, NAT14, PPP1R12C, PDLIM7, PTOV1, TAGLN2P1, RPL3P2, NCKIPSD, ADCY3, GABARAPL1, RPL7AP66, EMD, PTPRU,
MMP17, EEF1D, RPL3P3, ARRDC4, DAAM2, MYL12AP1, MYL9, OAZ1, BMS1P15, RNPEP, ZNF324B, GIPC1, OGFR, SRC, TBKBP1, MAB21L1, EHD1, FASTK, TMEM102, EBF4, PGM5, MUS81, HS3ST6, IGFBP4, NOP53,
VPS37C, ARTN, SLX9P3, TBC1D17, ARHGEF1, MKX, CYBA, RBM42, RP11-550F7.1, TOR4A, SELENOM, RAI1, EIF3G, TCIM, DMPK, VSIR, HOXA13, FMC1-LUC7L2, RBCK1, TP53I13, RP11-58K22.2, SELENOO, ADGRD1, PEX11G, FHL1,
LIMS4, ASS1, SLC75A1, PRKCSH, SYNGR1, RP11-20I23.3, ITM2C, PARP4P1, CAPN1, ARL6IP4, GNB2, ZNF653, PTK7, TMED1, PCOLCE, CORO1B, DNASE1L1, TMUB1, RPL13P12, SECTM1, SYS1-DBNDD2, RPS2P5, GPR78, H2AJ, MRC2,
GPX1, CDIPT, SH3GL2, KIAA1191, RP11-756P10.3, RP4-706A16.3, SBNO2, FAM174C, SIPA1, LTBP4, DDX39B, GSDMD, ACTR1B, UBALD1, SPEG, ZNF703, GRIA1, MAN2C1, EPHB6, LMF2, TRAPPC1, FLOT2, MYO1C, AIP, CTD-2583A14.10,
UNC93B1, COL16A1, INO80E, FBRS, AARS1, RP11-195C7.2, EFHD1, PTMS, SNHG32, RPS8, EPS8L2, PRKRIP1, GPR137, ADGRA2, MRPL38, CAVIN1, TSPAN9, RAB1B, PFKL, PTPRR, PRKCD, DENND1A, FAM3A, G6PD, SOD3,
SAR1AP4, RPS27P23, BOC, GRN, TBX5, PRR5, JOSD2, RP11-111F5.6, SERINC2, RAB5C, S100A4, IKBKG, LINC02572, SLC2A4RG, RTN2, MAFK, AP000936.1, RP11-611O2.2, RP11-51O6.1, TCIRG1, PACSIN1, RP11-54J7.2, AC004967.7, CDC34, TMEM259

Transcription factor: ISL2 (ISL LIM homeobox 2)
